NUF2
Saccharomyces cerevisiae, YeastEnrichr library PPI Hubs BioGRID 2018

Set type: interaction partners of the named gene

Genes (125):
- CDC3 (septin CDC3)
- LPX2 (Lpx2p)
- STU1 (Stu1p)
- CIN8 (kinesin motor protein CIN8)
- MHP1 (Mhp1p)
- TUP1 (chromatin-silencing transcriptional regulator TUP1)
- SPR3 (septin SPR3)
- JNM1 (Jnm1p)
- RXT2 (Rxt2p)
- MET28 (Met28p)
- PRP40 (snoRNA-splicing protein PRP40)
- TEA1 (Tea1p)
- SPC110 (Spc110p)
- PAC1 (Pac1p)
- STP22 (ubiquitin-binding ESCRT-I subunit protein STP22)
- BIK1 (Bik1p)
- KAR3 (Kar3p)
- TYE7 (Tye7p)
- SPC19 (Spc19p)
- DAD4 (Dad4p)
- SET2 (histone methyltransferase SET2)
- DIA4 (putative serine--tRNA ligase DIA4)
- DHH1 (DExD/H-box ATP-dependent RNA helicase DHH1)
- FDO1 (Fdo1p)
- HMS2 (Hms2p)
- VAB2 (Vab2p)
- SPC42 (Spc42p)
- BRE1 (E3 ubiquitin-protein ligase BRE1)
- SPC25 (kinetochore-associated Ndc80 complex subunit SPC25)
- FCP1 (protein serine/threonine phosphatase)
- ADY3 (Ady3p)
- SPC105 (kinetochore-microtubule binding complex subunit SPC105)
- HDA2 (Hda2p)
- STB2 (Stb2p)
- MCM21 (Mcm21p)
- FIN1 (Fin1p)
- DSN1 (MIND complex subunit DSN1)
- BUL1 (ubiquitin-ubiquitin ligase BUL1)
- YTA6 (putative AAA family ATPase YTA6)
- ATC1 (Atc1p)
- STE4 (G protein subunit beta)
- SMC4 (condensin subunit SMC4)
- SAC3 (Sac3p)
- VPS60 (Vps60p)
- KEL2 (Kel2p)
- MCD1 (kleisin alpha)
- ZIP1 (Zip1p)
- ISW1 (chromatin-remodeling ATPase ISW1)
- SSC1 (Hsp70 family ATPase SSC1)
- NUF2 (kinetochore-associated Ndc80 complex subunit NUF2)
- NUP82 (linker nucleoporin NUP82)
- RAD50 (MRX complex DNA-binding subunit)
- TIP20 (Tip20p)
- GIN4 (protein kinase GIN4)
- RUD3 (Rud3p)
- YAP1802 (Yap1802p)
- STV1 (H(+)-transporting V0 sector ATPase subunit a)
- MPS2 (Mps2p)
- PKC1 (protein kinase C)
- VPS64 (Vps64p)
- NNF1 (MIND complex subunit NNF1)
- MPS1 (serine/threonine/tyrosine protein kinase MPS1)
- YLR031W (uncharacterized protein)
- SWI3 (Swi3p)
- SMC3 (cohesin subunit SMC3)
- STU2 (Stu2p)
- SPC29 (Spc29p)
- CHM7 (phosphatidic acid-binding protein CHM7)
- HUL5 (ubiquitin-ubiquitin ligase HUL5)
- YPL216W (uncharacterized protein)
- SPC24 (kinetochore-associated Ndc80 complex subunit SPC24)
- DID2 (Did2p)
- CTF19 (Ctf19p)
- GYP5 (GTPase-activating protein GYP5)
- GTB1 (Gtb1p)
- SIR4 (chromatin-silencing protein SIR4)
- SNF7 (ESCRT-III subunit protein SNF7)
- BNR1 (formin BNR1)
- DAD3 (Dad3p)
- SMC1 (cohesin subunit SMC1)
- SMC5 (DNA repair ATPase SMC5)
- NHP10 (Nhp10p)
- NIP100 (Nip100p)
- RPT6 (proteasome regulatory particle base subunit RPT6)
- MPD2 (protein disulfide isomerase MPD2)
- NKP2 (Nkp2p)
- UBR2 (putative ubiquitin-protein ligase UBR2)
- HOB2 (Hob2p)
- DAM1 (Dam1p)
- ARE1 (sterol acyltransferase)
- BDF1 (chromatin-binding protein BDF1)
- COY1 (CCAAT displacement transcription factor COY1)
- MTW1 (MIND complex subunit MTW1)
- AME1 (Ame1p)
- YBP2 (Ybp2p)
- SGO1 (Sgo1p)
- ASK1 (Ask1p)
- NNF2 (Nnf2p)
- FMP32 (Fmp32p)
- SAP155 (Sap155p)
- ITC1 (Itc1p)
- TSC11 (TORC2 complex subunit TSC11)
- HDA3 (Hda3p)
- GTA1 (Gta1p)
- VPS20 (ESCRT-III subunit protein VPS20)
- SAS10 (rRNA-processing protein SAS10)
- CNN1 (centromere-binding protein CNN1)
- SHE9 (She9p)
- SPC72 (gamma-tubulin complex subunit SPC72)
- ECM11 (Ecm11p)
- CCR4 (CCR4-NOT core exoribonuclease subunit CCR4)
- NUM1 (Num1p)
- YGR130C (uncharacterized protein)
- MFG1 (Mfg1p)
- SNF1 (AMP-activated serine/threonine-protein kinase catalytic subunit SNF1)
- EXO84 (exocyst subunit EXO84)
- VAM6 (Vam6p)
- SNN1 (Snn1p)
- RPT5 (proteasome regulatory particle base subunit RPT5)
- CIK1 (Cik1p)
- MYO1 (myosin 1)
- SMY1 (Smy1p)
- PRS2 (ribose phosphate diphosphokinase subunit PRS2)
- NDC80 (kinetochore-associated Ndc80 complex subunit NDC80)
- SPC34 (Spc34p)
